Organism: Homo sapiens
Source: ChEA3, GTEx co-expression library
Content: the 300 genes whose expression follows the factor's most closely across GTEx samples

Co-expressed genes (300):
DBNDD2, ERMN, CTNNA3, CDK18, LINC01630, CLDND1, MOBP, PAQR6, LINC01877, TRAK2, FAHD2CP, TP53INP2, SYNJ2, TMEM144, NKX6-2, MOG, CHADL, LINC03122, BCAS1, PIP4K2A, NKAIN2, LINC00639, LINC01445, SLAIN1, CMTM5,
MAG, PACC1, MBP, CARNS1, LINC00609, GPR62, SLCO1A2, CNTNAP4, PKP4, HAPLN2, FEZ1, TMEM278, PRR18, SHTN1, NIPA1, EVI2A, ANLN, RASSF2, GPR37, CA14, SEPTIN8, NIFK-AS1, GJC2, C22orf46P, SLC5A11,
CNP, PAIP2B, MVB12B, CNTN2, TTYH2, PDE1C, TBC1D12, PAQR4, PRRG1, PLCL1, TMEM235, MTURN, LMCD1-AS1, FGF1, LHPP, PLP1, C10orf90, NKX2-2, LRRC63, WNK1, UGT8, SEMA4D, ANKRD40, PLEKHB1, ZEB2,
SPOCK3, SRP14-DT, LINC00320, AGPAT4, LINC01102, KIF6, CNDP1, SEC14L5, SAP18, LACC1, GAB2, DENND5A, LINC02226, MAP4K4, SIRT2, KLHL32, PAAF1, NTM-AS1, MAP4, GOLGA7, TMEM151A, PTP4A2, DOHH, HIPK2, ADARB2,
FRMD5, DYNC1LI2, STMN4, LPAR1, COLGALT2, RAPGEF5, SEPTIN4, ENOPH1, LINC01608, BDNF-AS, SLC44A1, ZCCHC17, TRIM41, KIF5B, MARCKSL1, LINC01549, LDLRAD4, VASH1, MTMR10, C21orf91, CPB2-AS1, APLP1, EDIL3, PEX5L, LLGL1,
OLIG1, ARHGAP22, DPYSL5, PDE6B, RASGRP3, ADARB2-AS1, LINC01299, PSRC1, QKI, ZFYVE16, ROM1, FAM124A, LINC00486, OPALIN, CENPB, TSR2, C1orf122, SH3GL3, HDAC2-AS2, LANCL1, ZNF536, LINC00323, FA2H, TBCB, ATG4C,
OLIG2, C18orf32, ARL8A, ACBD5, ASB1, KIF1C, PXK, QTMAN, CRIPT, QDPR, RNF13, DNAJC15, PAQR8, RFTN2, GMFB, HHATL, ZNF271P, ST18, S100B, PCDH9, RNF141, C12orf76, FBXW4, KCNQ1DN, MAP7,
FMNL2, MAPRE2, PACS2, LARP6, PSG8-AS1, TMEFF1, SLC48A1, SYNDIG1, SNORC, FNTB, SEPTIN7, RAB33A, ZCRB1, GATB, SH3TC2, LINC01103, PEA15, KLK6, GAL3ST1, SOX8, HSD17B3-AS1, ROGDI, NENF, NACAD, CERCAM,
TYMSOS, TSC22D4, PHACTR3, NSL1, CDK19, ASPA, NIPAL3, AMER2, PLAAT3, HOXD1, MAP6D1, OR2L2, TMTC4, TUBA1A, RNF220, FIS1, ABCA2, ZNF664, GDF11, KCNJ10, OR9A2, IL1RAPL1, RAB11FIP4, SLC22A15, GPM6B,
GFAP, CMC2, EMC2, LINC01792, POLR2F, LGI3, DAAM2, GABARAPL2, PRTFDC1, IFI27L2, NCAM1, OMG, TMEM229A, ABHD17B, MGAT5, LINC01978, FAM177A1, GDF1, POT1-AS1, FGFR2, PTPN11, MEGF10, MRPS14, DTNB, CLIP2,
ADORA1, DSCAML1, CLN8, ETFRF1, AIF1L, LURAP1L-AS1, S1PR5, ZDHHC14, STXBP3, CDK2AP1, MRPL48, LINC01285, DCTN6, TCFL5, KCNH8, CCP110, OSBPL1A, TLCD5, SPAG16, POC1B, SLC35A5, LAMP2, LOH12CR2, ASPHD1, TRIM2,
STAMBP, TMC7, VXN, TF, CLEC9A, SVIP, ERBIN, TTC1, MRPS31P5, POGK, FAM222A, MPC1, ZCCHC24, SLC24A2, JUN-DT, ZNF883, MYRF, S100A1, FOXO4, VBP1, GPRC5B, ZNF708, ITPK1, ENPP2, LINC02473

Transcription factor: ZFP57 (ZFP57 zinc finger protein)
